Organism: Homo sapiens
Source: miEAA, miRTarBase mature

microRNAs (17):
hsa-miR-181a-5p hsa-miR-296-3p hsa-miR-3127-5p hsa-miR-32-5p hsa-miR-376a-3p hsa-miR-376b-3p hsa-miR-3918 hsa-miR-3925-3p hsa-miR-4712-5p hsa-miR-4761-3p hsa-miR-4768-5p hsa-miR-6809-3p hsa-miR-6833-3p hsa-miR-6845-3p hsa-miR-6873-3p hsa-miR-766-3p hsa-miR-770-5p

microRNA set: ZNF594
